# glucuronoxylan 4-O-methyltransferase activity

Organism: Arabidopsis thaliana
Source: Gene Ontology annotations
Aspect: molecular function
Evidence codes: IBA biological aspect of ancestor; IDA direct assay; IEA electronic annotation; IGI genetic interaction; IMP mutant phenotype

Catalysis of the reaction: S-adenosyl-L-methionine + glucuronoxylan D-glucuronate = S-adenosyl-L-homocysteine + glucuronoxylan 4-O-methyl-D-glucuronate.

Genes annotated directly (6):
- GXM2 (glucuronoxylan 4-O-methyltransferase-like protein (DUF579)): enables, IDA PMID:23045523; IEA; IBA
- AT1G27930 (glucuronoxylan 4-O-methyltransferase-like protein (DUF579)): enables, IMP PMID:31245760; IEA
- GXMT1 (glucuronoxylan 4-O-methyltransferase-like protein (DUF579)): enables, IDA PMID:22893684; IDA PMID:23045523; IEA; IBA
- AT1G71690 (glucuronoxylan 4-O-methyltransferase-like protein (DUF579)): enables, IBA
- AT1G67330 (glucuronoxylan 4-O-methyltransferase-like protein (DUF579)): enables, IGI with AT1G27930 PMID:31245760; IEA
- GXM3 (glucuronoxylan 4-O-methyltransferase-like protein (DUF579)): enables, IDA PMID:23045523; IEA

Identifier: GO:0030775
Parent terms: is a S-adenosylmethionine-dependent methyltransferase activity
